# mmu-miR-6382

Organism: Mus musculus
Source: DIANA-TarBase v9

Targets supported by HITS-CLIP (1):
Ptpra
